GO term: inhibitory postsynaptic potential
Species: Gallus gallus
Database: Gene Ontology annotations
Description: A process that causes a temporary decrease in postsynaptic membrane potential due to the flow of negatively charged ions into the postsynaptic cell. The flow of ions that causes an IPSP is an inhibitory postsynaptic current (IPSC) and makes it more difficult for the neuron to fire an action potential.
Identifier: GO:0060080
Synonyms: regulation of inhibitory post-synaptic membrane potential
Parent terms: is a regulation of postsynaptic membrane potential; part of chemical synaptic transmission, postsynaptic
Aspect: biological process
Evidence codes: IBA biological aspect of ancestor; IEA electronic annotation

Genes annotated directly (3):
- GABRB3 (gamma-aminobutyric acid type A receptor beta3 subunit): involved in, IEA
- INSYN1 (inhibitory synaptic factor 1): involved in, IBA; IEA
- INSYN2A (inhibitory synaptic factor 2A): involved in, IBA
